Monodelphis domestica: curated Gene Ontology annotations (part 1 of 2)
Source: UniProt-GOA
Evidence codes: IMP mutant phenotype; ISS sequence or structural similarity

'de novo' GDP-L-fucose biosynthetic process (biological process, GO:0042351)
- GMDS (GDP-mannose 4,6 dehydratase): involved in, ISS

CDP-diacylglycerol biosynthetic process (biological process, GO:0016024)
- CDS1 (Phosphatidate cytidylyltransferase): involved in, ISS

DNA geometric change (biological process, GO:0032392)
- C7E652 (High mobility group protein B3): involved in, ISS

DNA metabolic process (biological process, GO:0006259)
- DNTT (DNA nucleotidylexotransferase): involved in, ISS

G protein-coupled acetylcholine receptor signaling pathway (biological process, GO:0007213)
- GNA11 (Guanine nucleotide-binding protein subunit alpha): involved in, ISS (occurs in pinealocyte)
- GNAQ (Guanine nucleotide-binding protein subunit alpha): involved in, ISS (occurs in pinealocyte)

G protein-coupled receptor signaling pathway (biological process, GO:0007186)
- FSHB (Follitropin subunit beta): involved in, ISS
- CGA (Glycoprotein hormones alpha chain): involved in, ISS

GDP-mannose metabolic process (biological process, GO:0019673)
- GMDS: involved in, ISS

L-isoleucine import across plasma membrane (biological process, GO:1903806)
- SLC6A20 (Transporter): involved in, IMP (has target start location external side of plasma membrane; has target end location cytoplasmic side of plasma membrane) PMID:16234310

Notch signaling pathway (biological process, GO:0007219)
- GMDS: involved in, ISS

Ras protein signal transduction (biological process, GO:0007265)
- NRAS (GTPase NRas): involved in, ISS

SMAD protein signal transduction (biological process, GO:0060395)
- MAGI2 (Membrane-associated guanylate kinase, WW and PDZ domain-containing protein 2): involved in, ISS

absorption of visible light (biological process, GO:0016038)
- RHO (Rhodopsin): involved in, ISS

actin crosslink formation (biological process, GO:0051764)
- DPYSL3 (Amidohydrolase-related domain-containing protein): involved in, ISS

actin filament bundle assembly (biological process, GO:0051017)
- MYO1B (Unconventional myosin-Ib): involved in, ISS
- DPYSL3: involved in, ISS

actin filament-based movement (biological process, GO:0030048)
- MYO1B: involved in, ISS

activin receptor signaling pathway (biological process, GO:0032924)
- TGFBR1 (TGF-beta receptor type-1): involved in, ISS

amyloid-beta metabolic process (biological process, GO:0050435)
- MME (Neprilysin): involved in, ISS

androgen biosynthetic process (biological process, GO:0006702)
- MED1 (Mediator of RNA polymerase II transcription subunit 1): involved in, ISS

angiogenesis (biological process, GO:0001525)
- MED1: involved in, ISS
- VEGFA (Vascular permeability factor): involved in, ISS

aorta morphogenesis (biological process, GO:0035909)
- TFAP2B (Transcription factor AP-2 C-terminal domain-containing protein): involved in, ISS

apoptotic process (biological process, GO:0006915)
- CASP8 (Caspase-8): involved in, ISS

atrioventricular valve formation (biological process, GO:0003190)
- OLFM1 (Olfactomedin-like domain-containing protein): involved in, ISS

bone development (biological process, GO:0060348)
- SULF1 (Extracellular sulfatase): involved in, ISS

branching involved in ureteric bud morphogenesis (biological process, GO:0001658)
- FGF2 (Fibroblast growth factor 2): involved in, ISS

calcineurin-mediated signaling (biological process, GO:0097720)
- PPP3CB (Serine/threonine-protein phosphatase): involved in, ISS

cardiac epithelial to mesenchymal transition (biological process, GO:0060317)
- TGFB2 (Transforming growth factor beta): involved in, ISS
- OLFM1: involved in, ISS
- TGFBR1: involved in, ISS

cardiac muscle cell proliferation (biological process, GO:0060038)
- TGFB2: involved in, ISS

cardiac muscle thin filament assembly (biological process, GO:0071691)
- NEBL (SH3 domain-containing protein): involved in, ISS

cardioblast differentiation (biological process, GO:0010002)
- TGFB2: involved in, ISS

cartilage condensation (biological process, GO:0001502)
- SULF1: involved in, ISS

cartilage development (biological process, GO:0051216)
- SULF1: involved in, ISS

cell adhesion (biological process, GO:0007155)
- SULF1: involved in, ISS

cell fate commitment (biological process, GO:0045165)
- GAS1 (GDNF/GAS1 domain-containing protein): involved in, ISS

cell migration (biological process, GO:0016477)
- TGFB2: involved in, ISS

cell migration involved in sprouting angiogenesis (biological process, GO:0002042)
- VEGFA: involved in, ISS

cell morphogenesis (biological process, GO:0000902)
- TGFB2: involved in, ISS
- MED1: involved in, ISS

cell-cell junction assembly (biological process, GO:0007043)
- FLCN (Folliculin): involved in, ISS

cell-cell junction organization (biological process, GO:0045216)
- TGFB2: involved in, ISS
- TGFB3 (Transforming growth factor beta): involved in, ISS

cellular response to UV-A (biological process, GO:0071492)
- MME: involved in, ISS

cellular response to UV-B (biological process, GO:0071493)
- MME: involved in, ISS
- CRIP1 (Cysteine-rich protein 1): involved in, ISS

cellular response to antibiotic (biological process, GO:0071236)
- CRIP1: involved in, ISS

cellular response to cytokine stimulus (biological process, GO:0071345)
- MME: involved in, ISS
- DPYSL3: involved in, ISS

cellular response to epidermal growth factor stimulus (biological process, GO:0071364)
- MED1: involved in, ISS

cellular response to hypoxia (biological process, GO:0071456)
- PTGIS (Prostacyclin synthase): involved in, ISS
- VEGFA: involved in, ISS

cellular response to interleukin-1 (biological process, GO:0071347)
- PTGIS: involved in, ISS

cellular response to interleukin-6 (biological process, GO:0071354)
- PTGIS: involved in, ISS

cellular response to oxidative stress (biological process, GO:0034599)
- PPARGC1A (Peroxisome proliferator-activated receptor gamma coactivator 1-alpha): involved in, ISS

chondrocyte development (biological process, GO:0002063)
- BMPR1B (receptor protein serine/threonine kinase): involved in, ISS
- SULF1: involved in, ISS

collagen fibril organization (biological process, GO:0030199)
- TGFB2: involved in, ISS

collecting duct development (biological process, GO:0072044)
- TFAP2B: involved in, ISS

creatinine metabolic process (biological process, GO:0046449)
- MME: involved in, ISS

detection of hypoxia (biological process, GO:0070483)
- TGFB3: involved in, ISS

developmental growth (biological process, GO:0048589)
- GAS1: involved in, ISS

distal tubule development (biological process, GO:0072017)
- TFAP2B: involved in, ISS

ductus arteriosus closure (biological process, GO:0097070)
- TFAP2B: involved in, ISS

embryonic digestive tract development (biological process, GO:0048566)
- TGFB2: involved in, ISS

embryonic skeletal system development (biological process, GO:0048706)
- SULF1: involved in, ISS

endochondral bone morphogenesis (biological process, GO:0060350)
- BMPR1B: involved in, ISS

endothelial cell activation (biological process, GO:0042118)
- TGFBR1: involved in, ISS

endothelial cell chemotaxis (biological process, GO:0035767)
- VEGFA: involved in, ISS (part of cellular response to vascular endothelial growth factor stimulus); involved in, ISS

energy homeostasis (biological process, GO:0097009)
- PPARGC1A: involved in, ISS
- FLCN: involved in, ISS

entrainment of circadian clock (biological process, GO:0009649)
- GNA11: involved in, ISS (occurs in pinealocyte)
- GNAQ: involved in, ISS (occurs in pinealocyte)

ephrin receptor signaling pathway (biological process, GO:0048013)
- EPHA4 (receptor protein-tyrosine kinase): involved in, ISS

epithelial cell differentiation (biological process, GO:0030855)
- TGFB2: acts upstream of, ISS

epithelial to mesenchymal transition (biological process, GO:0001837)
- TGFB2: involved in, ISS

erythrocyte development (biological process, GO:0048821)
- MED1: involved in, ISS

esophagus smooth muscle contraction (biological process, GO:0014846)
- SULF1: involved in, ISS

establishment of endothelial barrier (biological process, GO:0061028)
- PDE4D (Phosphodiesterase): involved in, ISS

execution phase of apoptosis (biological process, GO:0097194)
- CASP8: involved in, ISS

extrinsic apoptotic signaling pathway (biological process, GO:0097191)
- TGFB2: involved in, ISS

eye development (biological process, GO:0001654)
- TGFB2: involved in, ISS

face morphogenesis (biological process, GO:0060325)
- TGFB3: involved in, ISS

forelimb morphogenesis (biological process, GO:0035136)
- TFAP2B: involved in, ISS

glial cell migration (biological process, GO:0008347)
- TGFB2: involved in, ISS

glial cell-derived neurotrophic factor receptor signaling pathway (biological process, GO:0035860)
- SULF1: involved in, ISS

glucose homeostasis (biological process, GO:0042593)
- MBD5 (Methyl-CpG-binding domain protein 5): involved in, ISS

glucose metabolic process (biological process, GO:0006006)
- TFAP2B: involved in, ISS

glycoprotein biosynthetic process (biological process, GO:0009101)
- DAD1 (Dolichyl-diphosphooligosaccharide--protein glycosyltransferase subunit DAD1): involved in, ISS

hair follicle development (biological process, GO:0001942)
- TGFB2: involved in, ISS

heart development (biological process, GO:0007507)
- TGFB2: involved in, ISS
- TGFBR1: involved in, ISS

heart morphogenesis (biological process, GO:0003007)
- TGFB2: involved in, ISS

hemopoiesis (biological process, GO:0030097)
- FLCN: involved in, ISS

heparan sulfate proteoglycan metabolic process (biological process, GO:0030201)
- SULF1: involved in, ISS

hindlimb morphogenesis (biological process, GO:0035137)
- TFAP2B: involved in, ISS

homophilic cell-cell adhesion (biological process, GO:0007156)
- PTPRM (protein-tyrosine-phosphatase): involved in, ISS

in utero embryonic development (biological process, GO:0001701)
- FLCN: involved in, ISS

innervation (biological process, GO:0060384)
- SULF1: involved in, ISS

intracellular signal transduction (biological process, GO:0035556)
- FLCN: involved in, ISS
- TGFBR1: involved in, ISS

intrinsic apoptotic signaling pathway in response to DNA damage (biological process, GO:0008630)
- CRIP1: involved in, ISS

keratinocyte differentiation (biological process, GO:0030216)
- MED1: involved in, ISS

kidney development (biological process, GO:0001822)
- MME: involved in, ISS
- TFAP2B: involved in, ISS
- SULF1: involved in, ISS

lens development in camera-type eye (biological process, GO:0002088)
- MED1: involved in, ISS

limb joint morphogenesis (biological process, GO:0036022)
- SULF1: involved in, ISS

mRNA splicing, via spliceosome (biological process, GO:0000398)
- SNRPB (Small nuclear ribonucleoprotein-associated protein B'): involved in, ISS

mRNA transcription by RNA polymerase II (biological process, GO:0042789)
- MED1: involved in, ISS

macrophage differentiation (biological process, GO:0030225)
- VEGFA: involved in, ISS

megakaryocyte development (biological process, GO:0035855)
- MED1: involved in, ISS

membrane raft distribution (biological process, GO:0031580)
- NAXE (NAD(P)H-hydrate epimerase): involved in, ISS

mesenchymal cell differentiation (biological process, GO:0048762)
- TGFBR1: involved in, ISS

mesenchyme migration (biological process, GO:0090131)
- ACTC1 (Actin alpha cardiac muscle 1): involved in, ISS
- ACTG2 (Actin gamma 2, smooth muscle): involved in, ISS

mitochondrial fission (biological process, GO:0000266)
- DNM1L (Dynamin-1-like protein): involved in, ISS

monocyte differentiation (biological process, GO:0030224)
- VEGFA: involved in, ISS

negative regulation of DNA-templated transcription (biological process, GO:0045892)
- TFAP2B: involved in, ISS
- CAPN3 (Calpain-3): involved in, ISS

negative regulation of ERK1 and ERK2 cascade (biological process, GO:0070373)
- FLCN: involved in, ISS

negative regulation of Rho protein signal transduction (biological process, GO:0035024)
- FLCN: involved in, ISS

negative regulation of TOR signaling (biological process, GO:0032007)
- FLCN: involved in, ISS

negative regulation of activin receptor signaling pathway (biological process, GO:0032926)
- MAGI2: involved in, ISS

negative regulation of angiogenesis (biological process, GO:0016525)
- NAXE: involved in, ISS
- PTPRM: involved in, ISS
- SULF1: involved in, ISS

negative regulation of apoptotic process (biological process, GO:0043066)
- MED1: involved in, ISS
- TFAP2B: involved in, ISS; acts upstream of negative effect, ISS
- VEGFA: involved in, ISS
- CAPN3: involved in, ISS

negative regulation of cell growth (biological process, GO:0030308)
- TGFB2: involved in, ISS

negative regulation of cell migration (biological process, GO:0030336)
- MAGI2: involved in, ISS
- SULF1: involved in, ISS
- DPYSL3: involved in, ISS

negative regulation of cell population proliferation (biological process, GO:0008285)
- MAGI2: involved in, ISS
- TGFB2: involved in, ISS
- TFAP2B: involved in, ISS
- TGFB3: involved in, ISS
- TES (Testin): involved in, ISS

negative regulation of cell proliferation involved in kidney development (biological process, GO:1901723)
- FLCN: involved in, ISS

negative regulation of chondrocyte proliferation (biological process, GO:1902731)
- BMPR1B: involved in, ISS

negative regulation of endothelial cell migration (biological process, GO:0010596)
- PTPRM: involved in, ISS

negative regulation of endothelial cell proliferation (biological process, GO:0001937)
- PTPRM: involved in, ISS
- SULF1: involved in, ISS

negative regulation of epithelial cell proliferation (biological process, GO:0050680)
- TGFB2: involved in, ISS

negative regulation of fibroblast growth factor receptor signaling pathway (biological process, GO:0040037)
- SULF1: involved in, ISS

negative regulation of gene expression (biological process, GO:0010629)
- OLFM1: involved in, ISS

negative regulation of inflammatory response (biological process, GO:0050728)
- PTGIS: involved in, ISS

negative regulation of keratinocyte proliferation (biological process, GO:0010839)
- MED1: involved in, ISS

negative regulation of macrophage cytokine production (biological process, GO:0010936)
- TGFB2: involved in, ISS
- TGFB3: involved in, ISS

negative regulation of mitotic cell cycle (biological process, GO:0045930)
- GAS1: involved in, ISS

negative regulation of myoblast proliferation (biological process, GO:2000818)
- MSTN (Growth/differentiation factor 8): involved in, ISS

negative regulation of neuron apoptotic process (biological process, GO:0043524)
- PPARGC1A: involved in, ISS

negative regulation of neuron differentiation (biological process, GO:0045665)
- MED1: involved in, ISS

negative regulation of neuron projection development (biological process, GO:0010977)
- DPYSL3: involved in, ISS

negative regulation of nitric oxide biosynthetic process (biological process, GO:0045019)
- PTGIS: involved in, ISS

negative regulation of phosphatidylinositol 3-kinase/protein kinase B signal transduction (biological process, GO:0051898)
- MAGI2: involved in, ISS
- FLCN: involved in, ISS

negative regulation of prostatic bud formation (biological process, GO:0060686)
- SULF1: involved in, ISS

negative regulation of protein processing (biological process, GO:0010955)
- GAS1: involved in, ISS

negative regulation of protein sumoylation (biological process, GO:0033234)
- CAPN3: involved in, ISS

negative regulation of satellite cell differentiation (biological process, GO:1902725)
- MSTN: involved in, ISS

negative regulation of skeletal muscle satellite cell proliferation (biological process, GO:1902723)
- MSTN: involved in, ISS

negative regulation of transcription by RNA polymerase II (biological process, GO:0000122)
- FNIP1 (UDENN FNIP1/2-type domain-containing protein): involved in, ISS
- MED1: involved in, ISS
- TFAP2B: involved in, ISS
- NFKB1 (Nuclear factor NF-kappa-B p105 subunit): involved in, ISS
- FLCN: involved in, ISS

neuron projection development (biological process, GO:0031175)
- PTPRM: involved in, ISS

nuclear receptor-mediated steroid hormone signaling pathway (biological process, GO:0030518)
- MED1: involved in, ISS

peptide metabolic process (biological process, GO:0006518)
- MME: involved in, ISS

phosphatidylinositol biosynthetic process (biological process, GO:0006661)
- CDS1: involved in, ISS

phospholipase C-activating G protein-coupled receptor signaling pathway (biological process, GO:0007200)
- VEGFA: involved in, ISS

phototransduction, visible light (biological process, GO:0007603)
- GNA11: involved in, ISS (occurs in pinealocyte)
- GNAQ: involved in, ISS (occurs in pinealocyte)

podocyte development (biological process, GO:0072015)
- MAGI2: involved in, ISS

positive regulation of BMP signaling pathway (biological process, GO:0030513)
- SULF1: involved in, ISS

positive regulation of DNA-templated transcription (biological process, GO:0045893)
- PPARGC1A: involved in, ISS
- NFKB1: involved in, ISS
- TGFB3: involved in, ISS
- CAPN3: involved in, ISS
- TGFBR1: involved in, ISS

positive regulation of ERK1 and ERK2 cascade (biological process, GO:0070374)
- FGF2: involved in, ISS

positive regulation of MAPK cascade (biological process, GO:0043410)
- VEGFA: involved in, ISS

positive regulation of SMAD protein signal transduction (biological process, GO:0060391)
- TGFB2: involved in, ISS

positive regulation of TOR signaling (biological process, GO:0032008)
- FLCN: involved in, ISS

positive regulation of Wnt signaling pathway (biological process, GO:0030177)
- SULF1: involved in, ISS

positive regulation of angiogenesis (biological process, GO:0045766)
- PTGIS: involved in, ISS
- VEGFA: involved in, ISS
- FGF2: involved in, ISS

positive regulation of apoptotic process (biological process, GO:0043065)
- CDKN2A (Tumor suppressor ARF): involved in, ISS
- FLCN: involved in, ISS

positive regulation of blood vessel endothelial cell migration (biological process, GO:0043536)
- VEGFA: involved in, ISS
- FGF2: involved in, ISS

positive regulation of cardioblast differentiation (biological process, GO:0051891)
- TGFB2: involved in, ISS

positive regulation of cartilage development (biological process, GO:0061036)
- BMPR1B: involved in, ISS

positive regulation of cell adhesion (biological process, GO:0045785)
- VEGFA: involved in, ISS

positive regulation of cell adhesion mediated by integrin (biological process, GO:0033630)
- TGFB2: involved in, ISS

positive regulation of cell migration involved in sprouting angiogenesis (biological process, GO:0090050)
- VEGFA: involved in, ISS
- FGF2: involved in, ISS

positive regulation of cell population proliferation (biological process, GO:0008284)
- TGFB2: involved in, ISS
- TFAP2B: involved in, ISS
- TGFB3: involved in, ISS
- VEGFA: involved in, ISS

positive regulation of collagen biosynthetic process (biological process, GO:0032967)
- TGFB3: involved in, ISS

positive regulation of endothelial cell migration (biological process, GO:0010595)
- VEGFA: involved in, ISS

positive regulation of endothelial cell proliferation (biological process, GO:0001938)
- VEGFA: involved in, ISS
- TGFBR1: involved in, ISS

positive regulation of epithelial cell migration (biological process, GO:0010634)
- TGFB2: involved in, ISS

positive regulation of epithelial to mesenchymal transition (biological process, GO:0010718)
- TGFB2: involved in, ISS
- TGFB3: involved in, ISS
- OLFM1: involved in, ISS

positive regulation of execution phase of apoptosis (biological process, GO:1900119)
- PTGIS: involved in, ISS

positive regulation of filopodium assembly (biological process, GO:0051491)
- DPYSL3: involved in, ISS

positive regulation of gene expression (biological process, GO:0010628)
- ACTC1: involved in, ISS (has input UniProtKB:E1C3A6)
- MED1: involved in, ISS
- ACTG2: involved in, ISS (has input UniProtKB:E1C3A6)
- OLFM1: involved in, ISS
- TGFBR1: involved in, ISS

positive regulation of gene expression via chromosomal CpG island demethylation (biological process, GO:0044029)
- APOBEC1 (C->U-editing enzyme APOBEC-1): involved in, ISS

positive regulation of growth hormone receptor signaling pathway (biological process, GO:0060399)
- MBD5: involved in, ISS

positive regulation of heart contraction (biological process, GO:0045823)
- TGFB2: involved in, ISS

positive regulation of integrin biosynthetic process (biological process, GO:0045726)
- TGFB2: acts upstream of, ISS

positive regulation of keratinocyte differentiation (biological process, GO:0045618)
- MED1: involved in, ISS

positive regulation of lens fiber cell differentiation (biological process, GO:1902748)
- FGF2: involved in, ISS

positive regulation of neuron apoptotic process (biological process, GO:0043525)
- TGFB2: involved in, ISS
- TFAP2B: involved in, ISS

positive regulation of neuron projection development (biological process, GO:0010976)
- DPYSL3: involved in, ISS

positive regulation of peroxisome proliferator activated receptor signaling pathway (biological process, GO:0035360)
- PTGIS: involved in, ISS

positive regulation of phosphatidylinositol 3-kinase/protein kinase B signal transduction (biological process, GO:0051897)
- TGFB2: involved in, ISS

positive regulation of positive chemotaxis (biological process, GO:0050927)
- VEGFA: involved in, ISS

positive regulation of protein phosphorylation (biological process, GO:0001934)
- FGF2: involved in, ISS

positive regulation of protein secretion (biological process, GO:0050714)
- TGFB2: involved in, ISS

positive regulation of proteolysis (biological process, GO:0045862)
- CAPN3: involved in, ISS

positive regulation of receptor internalization (biological process, GO:0002092)
- MAGI2: involved in, ISS
- VEGFA: involved in, ISS

positive regulation of satellite cell activation involved in skeletal muscle regeneration (biological process, GO:0014718)
- CAPN3: involved in, ISS

positive regulation of smooth muscle cell proliferation (biological process, GO:0048661)
- SULF1: involved in, ISS

positive regulation of sprouting angiogenesis (biological process, GO:1903672)
- FGF2: involved in, ISS

positive regulation of steroid biosynthetic process (biological process, GO:0010893)
- CGA: involved in, ISS

positive regulation of stress fiber assembly (biological process, GO:0051496)
- EPHA1 (Ephrin type-A receptor 1): involved in, ISS

positive regulation of stress-activated MAPK cascade (biological process, GO:0032874)
- TGFB2: involved in, ISS

positive regulation of timing of catagen (biological process, GO:0051795)
- TGFB2: involved in, ISS

positive regulation of transcription by RNA polymerase II (biological process, GO:0045944)
- MITF (BHLH domain-containing protein): involved in, ISS
- MED1: involved in, ISS
- PPARGC1A: involved in, ISS
- TFAP2B: involved in, ISS
- VEGFA: involved in, ISS

positive regulation of transcription initiation by RNA polymerase II (biological process, GO:0060261)
- MED1: involved in, ISS

positive regulation of transforming growth factor beta receptor signaling pathway (biological process, GO:0030511)
- FLCN: involved in, ISS

potassium ion transmembrane transport (biological process, GO:0071805)
- KCNK2 (Potassium channel domain-containing protein): involved in, ISS

prostaglandin biosynthetic process (biological process, GO:0001516)
- PTGIS: involved in, ISS

protein K63-linked ubiquitination (biological process, GO:0070534)
- CDKN2A: involved in, ISS

protein N-linked glycosylation (biological process, GO:0006487)
- STT3A (Dolichyl-diphosphooligosaccharide--protein glycosyltransferase subunit STT3A): involved in, ISS

protein demalonylation (biological process, GO:0036046)
- SIRT5 (NAD-dependent protein deacylase sirtuin-5, mitochondrial): involved in, ISS

protein dephosphorylation (biological process, GO:0006470)
- DUSP29 (Dual specificity phosphatase 29): involved in, ISS

protein desuccinylation (biological process, GO:0036048)
- SIRT5: involved in, ISS

protein folding (biological process, GO:0006457)
- PPIB (Peptidyl-prolyl cis-trans isomerase): involved in, ISS

protein polyubiquitination (biological process, GO:0000209)
- CDKN2A: involved in, ISS

protein-containing complex assembly (biological process, GO:0065003)
- CAPN3: involved in, ISS

proteoglycan biosynthetic process (biological process, GO:0030166)
- BMPR1B: involved in, ISS

proteolysis (biological process, GO:0006508)
- MME: involved in, ISS
- CAPN3: involved in, ISS

receptor clustering (biological process, GO:0043113)
- MAGI2: involved in, ISS

regulation of BMP signaling pathway (biological process, GO:0030510)
- TFAP2B: involved in, ISS

regulation of ER to Golgi vesicle-mediated transport (biological process, GO:0060628)
- GAS1: involved in, ISS

regulation of RNA biosynthetic process (biological process, GO:2001141)
- MED1: involved in, ISS

regulation of TOR signaling (biological process, GO:0032006)
- FLCN: involved in, ISS

regulation of apoptotic process (biological process, GO:0042981)
- GAS1: involved in, ISS

regulation of canonical NF-kappaB signal transduction (biological process, GO:0043122)
- CAPN3: involved in, ISS

regulation of cell differentiation (biological process, GO:0045595)
- TFAP2B: involved in, ISS

regulation of cell population proliferation (biological process, GO:0042127)
- TGFB2: involved in, ISS
